PIK3CA (phosphatidylinositol-4,5-bisphosphate 3-kinase catalytic subunit alpha)
Homo sapiens, KEA3, ARCHS4.coexp library

Content: genes co-expressed with the kinase across public RNA-seq samples

Co-expressed genes (300):
EFR3A, RASSF3, PPM1A, LPIN2, MEGF9, ATXN1L, BMP2K, MTPN, ISY1-RAB43, SPG11, TAF1, MACF1, IGF2R, DIP2B, PUM2, CLIP1, STAG1, ZXDC, ARHGAP21, FEM1B, DNAJC19P5, MED13, ZBTB21, SF3B1, PLXNC1,
TCP11L2, TXNIP, ITGAV, MSL2, MYCBP2, TMEM245, KLF12, RPS6KA3, CEP192, KHNYN, CDKN1B, WIPF1, RC3H2, SSH2, VPS13D, PPP1R16B, AFF1, PTPN11, PLCG2, RIC1, MARF1, CEP350, KDM3A, UBXN7, TET3,
EFCAB14, RHOQ, ZBTB37, SYNE3, SECISBP2L, ESYT2, ZMAT3, KLF13, BACH1, DICER1, NRSN1, FRYL, PURB, RASSF2, OGA, DOCK11, SESN3, ROCK1, ZYG11B, TPT1, RAB8B, LYST, SMAD4, ZBTB10, RAP2A,
RANBP2, KPNA4, NR2C2, CBL, TLR4, PPP4R2, PCNX1, CEP120, KIDINS220, TLN1, MTR, PALM2AKAP2, GVINP1, MALT1, OSBPL8, MTMR3, NEK7, DDX17, DOCK9, ATM, GPBP1L1, ZNRF2, GNA13, REV3L, DDX6,
SOS2, KAT6A, MAP3K2, SP3, RAD23B, ZBTB44, HIPK1, WDFY3, ERAP1, VPS13A, EP300, RYBP, USP24, CAMSAP2, PRDM2, KDM3B, TRANK1, NFAT5, SPOPL, ATXN1, FHIP2A, MAML2, RAB30, GSK3B, SP1,
ECPAS, STXBP5, ARHGEF12, OPA1, PICALM, MCL1, CDC50A, SCAF8, SPTAN1, WNK1, MAP3K5, TNKS2, EPS15, ACTR3, OTUD4, SEL1L, AHCTF1, CLTC, SMG1P1, RICTOR, NOTCH2, ETS1, TM9SF3, KIF13A, NIBAN1,
AKT3, ROCK2, PAK2, MAP3K1, STAT5B, SLC12A6, KTN1, SMCR8, TCF20, ZEB2, PRKAR1A, LNPEP, LRRK2, USP12, WDR26, FOXO3, PCMTD1, TRIO, HECTD1, ZFP91, MBNL1, EEA1, ERBIN, ATP13A3, MED13L,
WDR82, PTAR1, ANO6, ZDHHC20, PPTC7, CPEB4, SPTBN1, RAD21, ATP8A1, ELK4, PPP4R3A, DDR2, UBE2H, PPP4R3B, XRN1, TACC1, SMCHD1, ATP11B, USP34, OGT, SNX13, NIPBL, USP7, HIVEP2, STRN,
PHF3, PDS5A, RNF169, MBD2, SETX, CUL3, NUFIP2, DNAJC13, PJA2, SMARCA2, ATG2B, EPB41, TRIP12, ATP2B4, IL6ST, SPAG9, SNRK, ZBTB18, UBR3, PAFAH1B1, CREBRF, USP15, JAK2, KIF5B, PROX1,
AGFG1, EIF4B, FAM13B, SETD2, AHR, ARFGEF2, SPCS3, DENND4C, TGFBR2, PTBP3, BTBD1, MTMR10, CLASP1, ACAP2, VCPIP1, EGLN1, ZC3H11A, CAB39, UHMK1, AFF4, PLCL2, IQGAP1, CPEB2, UBR4, DOCK10,
ACTR2, BLTP1, HERC1, DMXL2, UTRN, TMEM131, RB1CC1, SLK, POM121L4P, TAOK1, VPS13C, PCGF5, HIPK3, AKAP11, NIN, SNX18, RBL2, BCL2, KDM7A, ARFGEF1, TNPO1, RAPGEF2, MIB1, PPP3R1, MGAT4A,
TASOR, BPNT2, TRAK2, UBR5, AHNAK, SLFN5, GAPVD1, DST, DMXL1, DENND11, BIRC6, PLEKHA2, NR3C1, OGFRL1, RESF1, KMT2C, FBXL3, PIK3R1, DOCK2, APOL6, QKI, SMG1, PANK3, ADD3, DYRK1A
